HIVEP2 (HIVEP zinc finger 2)
Homo sapiens, ChEA3 tissue library, heart

Content: genes co-expressed with the factor in samples of this tissue

Co-expressed genes (300):
ZNF774 PCDHGA9 PCDHGA6 OR7D2 PCDHGA1 CA5A PCDHGA8 PCDHGB3 YWHAQP5 CH17-472G23.4 PCDHGB8P AC009060.1 PCDHGB2 PCDHGB9P SIK2 PDE12 GLIPR1L2 PCDHGA5 ASH1L RP5-1198O20.5 SPATA31G1 GS1-115G20.2 SAMD8 RP11-58E21.1 ZBTB20
CFAP97D1 RASAL2 MEFV ZNF674 PCDHGB1 USF3 SLC52A1 RALGAPA2 ZBTB16 AC017081.1 AC017081.3 MRPS17P1 LYPD5 NPFFR1 TMEM212 HMGB1P39 SMG1P5 ZZEF1 AL365202.1 AC092933.4 FAM221A PCDHGA3 FCAR PLEKHG1 RP11-44D5.1
PCDHGA7 PCDHGA2 AP006285.1 AP006285.2 DNHD1 TCP11L2 LRRC57 ZNF26 ZNF208 MTO1 SIDT1 TERB1 HDAC4 IL12RB1 SLC19A4P AC073333.1 MPV17L VPS13D ZNF546 KIF1B PDE4D STAG3L5P ALPK1 DNAH3 HERC1
FCRL2 IDO2 TBC1D30 PTPDC1 SMARCA2 GPR82 RP13-198D9.4 BNIP3P28 FBXL18 RP11-44F14.1 CTB-134H23.3 FTLP6 SAG ZBTB25 GTF2IP11 IGHVII-20-3 C15orf40 TBC1D8B SFMBT2 ZNF394 AC010287.1 IGHVII-23-1 CPED1 MESTP1 ADRA1A
ANKRD62 NCMAP INO80D HERC2P5 HERC2P8 CH17-60O17.11 IGHVII-44-2D SAMD4A UNC13B SLC12A6 AFF1 FGD4 TMEM213 MX2 CCL22 LONP2 AL353898.1 AL645728.1 POLK ZNF562 ZNF283 LONRF3 NPIPB4 RP11-346I3.2 GIGYF2
AF111168.1 IZUMO1 RP11-47I22.4 TMEM192 RP11-767N6.2 KIF6 RPS6P20 CIBAR1P2 RPL29P25 HIPK1 RORA ZNF333 IZUMO2 XKR9 AL023875.1 ARL17B GK5 RP11-333E13.4 RP11-809N15.3 MYCBP2 AC005086.2 SMG1P3 TMEM105 CA13 RP11-624J6.2
AGO3 REV3L ADAMTS9 CD22 RP11-317F20.2 MIDEAS KMT2E GRAMD1B KLRD1 PEX5L CFAP107 RP11-709A23.2 RP11-777B9.5 OTULIN AC073657.1 ZNF396 STK3 SLC25A16 ECPAS NOTO PLEKHM1P1 KIR3DX1 CFAP54 PHC3 AC007347.1
AC069542.1 SDHAP2 PDE6A GYG2P1 NECTIN4-AS1 RP11-536C10.3 AC004953.1 ZNF490 SSTR2 AC016712.1 LMTK2 AC131263.1 ITGAD RP11-16E23.4 PRDM2 ACP7 AL049794.1 SVIL ASB18 PGPEP1 ASB3 SPAG9 SPEN RGS17P1 TMEM14EP
RP11-9J18.1 TSPYL6 RP4-701O16.5 ADGRD2 USP8 ACACB ASXL2 RNF180 SLC37A2 HYAL4 PCDHB11 ATP5PDP4 AC012454.4 RGPD8 RP11-648O15.1 ZNF793 HELB ZNF483 ATP1A4 CBLB HINFP HTN3 KAT6B KRTAP9-6 ZC3H12C
AC004824.1 AC004824.2 PCNX1 AL132640.1 MLANA CXCR6 AC107081.1 VWA5B1 ZNF750 SZT2 EYA4 ZPR1 MFSD1P1 AL691477.1 ZNF91 SAR1B PEAK1 CLIP1 ZNF554 TMEM154 SPIB RP11-169L17.3 PRXL2C USP31 ATP8A2P2
AL136097.1 CLMN CTD-2651B20.5 STARD13 SNX18P25 CSF2RA GPHN ZNF527 INSR RREB1 ST18 SMG1P1 BCL2L14 SCAF8 C6orf163 CARINH CTD-2540L5.9 UBAP1L PDE8A PARP14 SFI1 AL354822.1 DDX3P1 RP11-454F8.2 IL1RAP
OPRD1 AL354828.2 RBSN KCNG4 DOP1B MKRN5P SMG1 PURA BMP2KL ZNF829 TRMT10B AC018463.4 CTB-159G17.3 NUP98 OLA1P2 USP38 ARFGEF2 NFIA AC090154.1 DMD DPY19L2P2 CLNK ARHGEF12 AC013474.4 GHR
